# myoepithelial cell of bronchus submucosal gland, main bronchus

Organism: Homo sapiens
Source: Human Reference Atlas ASCT+B tables
Organ: main bronchus

Gene markers (9):
- ACTA2 (actin alpha 2, smooth muscle)
- CDH1 (cadherin 1)
- CNN1 (calponin 1)
- ELF3 (E74 like ETS transcription factor 3)
- EPCAM (epithelial cell adhesion molecule)
- FXYD3 (FXYD domain containing ion transport regulator 3)
- KRT14 (keratin 14)
- KRT5 (keratin 5)
- MYH11 (myosin heavy chain 11)

Protein markers (3):
- ACTA2 (actin alpha 2, smooth muscle)
- CDH1 (cadherin 1)
- TP63 (tumor protein p63)

Located in: submucosal gland acinus
